# cellular response to histamine (GO:0071420)

Organism: Homo sapiens
Source: miEAA, GO Annotations indirect mature

microRNAs (229):
hsa-miR-6515-3p, hsa-miR-943, hsa-miR-374b-5p, hsa-miR-1910-3p, hsa-miR-449c-5p, hsa-miR-4446-5p, hsa-miR-136-5p, hsa-miR-3926, hsa-miR-2467-5p, hsa-miR-3674, hsa-miR-4443, hsa-miR-4269, hsa-miR-6867-5p, hsa-miR-548h-3p, hsa-miR-548ae-3p, hsa-miR-92a-3p, hsa-miR-107, hsa-miR-4999-5p, hsa-miR-7159-3p, hsa-miR-96-5p, hsa-miR-4768-5p, hsa-miR-27b-3p, hsa-miR-552-3p, hsa-miR-4482-3p, hsa-miR-4452,
hsa-miR-1470, hsa-miR-4731-5p, hsa-miR-3928-5p, hsa-miR-4501, hsa-miR-548x-3p, hsa-miR-6778-5p, hsa-miR-1233-5p, hsa-miR-676-3p, hsa-miR-1295b-3p, hsa-miR-548aq-3p, hsa-miR-627-3p, hsa-miR-548z, hsa-miR-6817-3p, hsa-miR-192-5p, hsa-miR-302c-5p, hsa-miR-4753-3p, hsa-miR-4438, hsa-miR-1178-5p, hsa-miR-26b-5p, hsa-miR-548d-3p, hsa-miR-4646-3p, hsa-miR-6769a-5p, hsa-miR-7150, hsa-miR-885-3p, hsa-miR-4703-3p,
hsa-miR-4659b-3p, hsa-miR-4723-3p, hsa-miR-892a, hsa-miR-497-3p, hsa-miR-338-3p, hsa-miR-6808-5p, hsa-miR-185-5p, hsa-miR-374a-5p, hsa-miR-127-5p, hsa-miR-134-5p, hsa-miR-588, hsa-miR-6818-5p, hsa-miR-3163, hsa-let-7a-2-3p, hsa-miR-6800-3p, hsa-miR-181b-2-3p, hsa-miR-4659a-3p, hsa-miR-4307, hsa-miR-500a-5p, hsa-miR-3659, hsa-miR-92a-2-5p, hsa-miR-548am-3p, hsa-miR-619-5p, hsa-miR-4524b-3p, hsa-miR-4701-5p,
hsa-miR-129-5p, hsa-miR-3183, hsa-miR-6833-3p, hsa-miR-502-5p, hsa-let-7g-3p, hsa-miR-1228-3p, hsa-miR-15a-5p, hsa-miR-188-3p, hsa-miR-34b-5p, hsa-miR-4667-3p, hsa-miR-5586-3p, hsa-miR-411-5p, hsa-miR-1273h-3p, hsa-miR-3148, hsa-miR-4790-3p, hsa-miR-6124, hsa-miR-1271-5p, hsa-miR-5589-5p, hsa-miR-130b-5p, hsa-miR-4420, hsa-miR-320a-3p, hsa-miR-4726-3p, hsa-miR-7110-3p, hsa-miR-6820-3p, hsa-miR-1293,
hsa-miR-4433b-5p, hsa-miR-524-5p, hsa-miR-6769b-3p, hsa-miR-26a-2-3p, hsa-miR-5089-5p, hsa-miR-424-3p, hsa-miR-4695-5p, hsa-miR-7977, hsa-miR-873-3p, hsa-miR-2682-5p, hsa-miR-4698, hsa-miR-6731-3p, hsa-miR-6838-5p, hsa-miR-203a-3p, hsa-miR-5582-3p, hsa-miR-7154-3p, hsa-miR-181b-3p, hsa-miR-511-3p, hsa-miR-552-5p, hsa-miR-4691-5p, hsa-miR-16-5p, hsa-miR-665, hsa-miR-195-5p, hsa-miR-6875-3p, hsa-miR-520d-5p,
hsa-miR-18a-5p, hsa-miR-3920, hsa-miR-103a-3p, hsa-miR-424-5p, hsa-miR-183-3p, hsa-miR-3156-3p, hsa-let-7b-5p, hsa-miR-2116-3p, hsa-miR-1238-5p, hsa-miR-8068, hsa-miR-31-3p, hsa-miR-6806-3p, hsa-miR-497-5p, hsa-miR-3646, hsa-miR-574-5p, hsa-miR-548ah-3p, hsa-miR-4778-3p, hsa-miR-4639-3p, hsa-miR-541-3p, hsa-miR-548aj-3p, hsa-miR-4483, hsa-miR-6792-3p, hsa-let-7e-5p, hsa-miR-1224-3p, hsa-miR-3118,
hsa-miR-23b-3p, hsa-miR-6864-3p, hsa-miR-4691-3p, hsa-miR-1208, hsa-miR-1260b, hsa-miR-6511a-5p, hsa-miR-6893-5p, hsa-miR-4284, hsa-miR-6760-3p, hsa-miR-297, hsa-miR-615-3p, hsa-miR-298, hsa-miR-6894-5p, hsa-miR-4690-5p, hsa-miR-548ac, hsa-miR-567, hsa-miR-6790-5p, hsa-miR-6715b-5p, hsa-miR-26a-1-3p, hsa-miR-653-3p, hsa-miR-342-3p, hsa-miR-6873-3p, hsa-miR-3121-3p, hsa-miR-100-3p, hsa-miR-6515-5p,
hsa-miR-124-3p, hsa-miR-6777-3p, hsa-miR-4329, hsa-miR-3944-5p, hsa-miR-6769b-5p, hsa-miR-610, hsa-miR-3678-3p, hsa-miR-374a-3p, hsa-miR-6506-5p, hsa-miR-4758-5p, hsa-miR-3177-5p, hsa-miR-29a-5p, hsa-miR-3677-5p, hsa-miR-4658, hsa-miR-8063, hsa-miR-24-3p, hsa-miR-3164, hsa-miR-6823-5p, hsa-miR-654-5p, hsa-miR-15b-5p, hsa-miR-1260a, hsa-miR-1250-3p, hsa-miR-6784-3p, hsa-miR-1306-5p, hsa-miR-7151-3p,
hsa-miR-766-5p, hsa-miR-1251-3p, hsa-miR-6749-3p, hsa-miR-6862-3p, hsa-miR-6802-3p, hsa-miR-153-5p, hsa-miR-125b-5p, hsa-miR-4469, hsa-miR-5197-5p, hsa-miR-5003-3p, hsa-miR-940, hsa-miR-2278, hsa-miR-3140-5p, hsa-miR-335-3p, hsa-miR-324-5p, hsa-miR-182-5p, hsa-miR-1972, hsa-miR-548s, hsa-miR-3672, hsa-miR-4423-3p, hsa-miR-548j-3p, hsa-miR-2355-3p, hsa-miR-3622a-5p, hsa-miR-548bb-3p, hsa-miR-382-3p,
hsa-miR-328-3p, hsa-miR-8081, hsa-miR-765, hsa-miR-1236-3p
